Thymus Gland
Mus musculus, miEAA, miRWalk Organs mature

microRNAs (3):
mmu-miR-29b-3p mmu-miR-468-3p mmu-miR-29a-3p
